Organism: Homo sapiens
Source: Enrichr library Rare Diseases AutoRIF Gene Lists
Set type: genes associated with a disease
Resource: https://amp.pharm.mssm.edu/geneshot/

Genes (37):
- BCL6 (BCL6 transcription repressor)
- BCOR (BCL6 corepressor)
- CHD7 (chromodomain helicase DNA binding protein 7)
- CHRND (cholinergic receptor nicotinic delta subunit)
- CHRNG (cholinergic receptor nicotinic gamma subunit)
- CRYBA4 (crystallin beta A4)
- CRYBB1 (crystallin beta B1)
- EFHC2 (EF-hand domain containing 2)
- FOXE3 (forkhead box E3)
- FZD5 (frizzled class receptor 5)
- GCNT2 (glucosaminyl (N-acetyl) transferase 2 (I blood group))
- GDF6 (growth differentiation factor 6)
- HCCS (holocytochrome c synthase)
- KMT2D (lysine methyltransferase 2D)
- LHX2 (LIM homeobox 2)
- MAOA (monoamine oxidase A)
- MAOB (monoamine oxidase B)
- MFRP (membrane frizzled-related protein)
- MITF (melanocyte inducing transcription factor)
- NDP (norrin cystine knot growth factor NDP)
- OPA1 (OPA1 mitochondrial dynamin like GTPase)
- OTX2 (orthodenticle homeobox 2)
- PAH (phenylalanine hydroxylase)
- PAX6 (paired box 6)
- PDE6D (phosphodiesterase 6D)
- PTPN11 (protein tyrosine phosphatase non-receptor type 11)
- RAX (retina and anterior neural fold homeobox)
- SAG (S-antigen visual arrestin)
- SALL1 (spalt like transcription factor 1)
- SKI (SKI proto-oncogene)
- SOX10 (SRY-box transcription factor 10)
- SOX2 (SRY-box transcription factor 2)
- SRY (sex determining region Y)
- STRA6 (signaling receptor and transporter of retinol STRA6)
- TFAP2A (transcription factor AP-2 alpha)
- TFAP2C (transcription factor AP-2 gamma)
- VSX2 (visual system homeobox 2)

Gene list: Microphthalmia syndromic 6
